Organism: Homo sapiens
Source: Gene Ontology annotations
Aspect: molecular function
Evidence codes: IDA direct assay

Genes annotated directly (2):
- SLC22A2 (solute carrier family 22 member 2): enables, IDA (has target start location external side of plasma membrane; has target end location cytoplasmic side of plasma membrane; has input memantine; part of xenobiotic transport) PMID:9687576
- SLC22A16 (solute carrier family 22 member 16): enables, IDA PMID:15963465

Further genes annotated to more specific terms (6):
AQP8 FLVCR1 FLVCR2 RHAG SLC44A1 SLC44A2

GO term: amine transmembrane transporter activity
Enables the transfer of amines, including polyamines, from one side of a membrane to the other. Amines are organic compounds that are weakly basic in character and contain an amino (-NH2) or substituted amino group.
Identifier: GO:0005275
Synonyms: amine/polyamine transmembrane transporter activity; amino acid-polyamine transmembrane transporter activity
Parent terms: is a transmembrane transporter activity
Child terms with annotated genes: methylammonium transmembrane transporter activity (2); ethanolamine transmembrane transporter activity (4)
